# CCFSTTG1

Organism: Homo sapiens
Source: Harmonizome dataset CCLE Cell Line Gene Expression Profiles
Set type: cell line
Association: gene-cell line associations by differential expression of gene across cell lines
Measurement: gene expression by microarray

High expression (205):
LBP, GUCA1B, SNED1, CDK6, MED20, BYSL, ZNF295-AS1, CCND3, C1R, TACR1, ACVR2A, MDM2, CRELD2, CXCL12, LINC00619, COL6A1, PCOLCE, COPS8, NFIC, HS6ST3, MLLT1, INSC, HCN2, SPOCD1, TAF8,
CXCL13, POU6F1, FOXF1, S1PR3, SULF2, MAP3K6, GLIS1, HCFC2, ACTA1, FOXF2, CCDC149, UGGT2, CAPZB, ICMT, PLBD2, PDGFRB, IFITM10, EML1, TPM4, MRC2, EPHA5, POPDC1, ADAMTS8, ANGPT1, CENPO,
C1S, TCF19, HYCC1, SALL1, NPAS3, WNT2, SIPA1L2, CHL1, MRPS10, CRISPLD2, TSPAN18, OLFML2B, BACE1, GLDN, GLIPR2, SAMD11, COL14A1, SCARF2, TRPC3, CSF1, SPATA7, HYOU1, VSTM4, LAMA4, GRIA4,
TDO2, BTBD6, TNFSF12, TP53I11, CARD16, CSGALNACT2, PDE5A, P3H4, SYNGR3, SCARA5, SHISA6, ITGA8, C1QTNF1, SDC2, SHISAL1, RFLNB, CHST8, PLPPR4, MIR9-2HG, CH25H, PDE6C, TSPAN11, FBLN1, DCHS1, CTSC,
SFRP4, LAMB1, CDC42EP1, COL6A2, PCDHGA11, FLT3LG, PPP2CB, CALR, TNS2, PDIA4, NACC2, PRDM6, MELK, CRLF1, RPPH1, BCL3, PLXDC2, CACNA1C, MYLK, PCDH18, PRDM5, PLXNA3, ACTG2, SLC14A1, TMEM131,
USP46, DIPK1A, PBK, WFDC1, MAMDC4, HTRA3, INSL5, FAM20C, LRRC66, IL18BP, TSHZ3, GPM6A, MASP1, PRRX2, SGCB, ERVV-1, GPR15, TMEM100, BOC, CPQ, CCDC102B, TNPO3, COL10A1, FBXL7, FZD7,
KIF7, SLCO2A1, SH3RF3, NFE2L2, PCDHB3, ADAM3A, DYNLL1, ATN1, ERFE, GDF5, CNPY4, GUCY1B1, RNF216, LMOD3, ANKRD9, C1QTNF7, RTL3, XYLT1, DSTN, PDAP1, FHL3, DPYSL4, MAPK7, LUM, GSC,
TP53I13, GLIPR1, SMPD1, FAM161B, HERC4, ENTPD1, FBLN7, C12orf75, PLPP4, MIR497HG, SOD3, FILIP1L, PODNL1, CASP1, GUCA1A, ZNF843, ICOSLG, ACOT12, DKK3, IL12A, PMM1, RASL11A, INAFM1, GPR20, ITGA11,
LOC100506368, ST8SIA1, LINC00299, NCAPH2, GRIK1

Low expression (262):
IFNA2, PDCD4, ERG28, TMEM130, OR5K1, TTC9B, WDR48, ATP8A2, KRT222, DHRS1, PPP1R13B, LRRC1, CACNA2D2, PSMB4, NIPSNAP1, VGLL2, STAP1, OR10A4, CHMP1B, LOC388942, IL36B, PPM1N, OTC, CAPN14, LINC02716,
MS4A14, LINC01554, PELI1, ANKRD30BL, GRHL3, TRAV8-1, RNF149, SPAG17, SRSF5, KCNAB1, ATF6B, HMGCS1, DKK4, THPO, HPCAL4, ZNF852, VNN3P, ANKZF1, APRG1, DCAF8, LOC100506469, PAX9, SWSAP1, ASGR2, RPTN,
FRMPD1, CD163, RNMT, MIR29C, ACTR3B, SLC2A2, SMARCC1, URB1-DT, SLC24A4, EXOSC7, C6orf58, C2CD4A, VRK2, UBXN2B, SPATA12, LINC00317, ZBTB7C-AS2, POU2F1, TRIT1, DHCR7, LOC100507277, RNF44, UGT1A8, LOC100505718, COL4A4,
OXSM, SRSF6, GNL3, ATP1A1-AS1, ANXA13, RGS22, MACIR, TFDP2, NETO2, GABARAPL2, HMGCR, HNRNPK, POU5F1P4, RC3H1, PHOX2B, SIK1, KIF9, LORICRIN, HPN, YJEFN3, MAPKAPK5-AS1, SPEM2, ZNF662, GOLPH3L, GREB1L,
ARF2P, CRABP1, RAB37, SYN2, HYKK, ADGRF5, CA6, WDR59, POMGNT2, LYPD5, TNFRSF8, ATP7B, RGS9BP, PAIP2, MKNK2, NTN3, CTC1, TTLL13, TUBB4A, LOC100507634, WBP2, KCNA2, JMY, BLTP3A, MAGEL2,
IL23A, VHL, EPB41L4A-AS1, NCF2, ASIC1, CRISP1, GPBP1L1, NIPAL3, CYTH1, LCT, FIG4, DSG1, TRAK1, SLC9A2, DEDD2, ZNF560, PRSS3P2, DCAF1, ZNF780B, HCRTR2, FAM53A, BCR, CTH, C10orf95, LOC100505592,
TMEM256, ALDH5A1, KIAA1210, LTA4H, CHMP2B, CCDC174, JAGN1, UBE2E1, SULT1A1, CIMIP4, CRYBA4, TIGD3, UNC80, LIPJ, LOC285095, FCRL3, TMEM185B, SLC25A26, NKRF, SVOP, SACK1E, PRKCZ, CHD7, FAM117A, RFX4,
ZNF436-AS1, OR51I2, HSD3B1, CLNS1A, ZNF589, FLJ39080, MAB21L4, TPH1, CHCHD7, RICTOR, USP53, BCL7A, TDRKH, SNAI3, FLVCR1-DT, MMACHC, SNAP91, OMA1, ZBTB33, CLASP2, LINC00615, AP1G2, COL28A1, ARHGAP26, IL20RA,
TMEM156, MUC15, SOX30, LOC100506557, COX5B, LOC100505664, RIMS3, PRDM10-DT, TRMT112, TNFRSF10A, RAD9B, OSM, HSF5, PLS1, ETV3, COL6A5, LINC00901, SPCS2, TMOD4, FXYD7, MS4A8, PMPCA, CTNNB1, PCDHGB7, RBM8A,
LGALSL, VAPA, PNLDC1, TASP1, KRTAP11-1, ASGR1, ZFAS1, CCDC51, METTL23, BEAN1, OTOR, SLC50A1, SPINK13, LOC389906, SLC51A, ULBP1, LOC401068, PCAT6, ANKRD18A, H3-4, SEC24B-AS1, SCN8A, ARIH2, OR14J1, RPP14,
LOC643201, CXCL11, ART3, SAMD13, KLHL24, PLA2G6, KLHL10, RAB11A, CELF4, SEC14L4, TNNC2, H2AC15
